# neurodevelopmental disorder with ataxia and brain abnormalities

Organism: Mus musculus
Source: Alliance of Genome Resources disease annotations
Evidence codes: IEA electronic annotation

A mitochondrial metabolism disease characterized by developmental delay, microcephaly, facial dysmorphism, epilepsy, spasticity, cerebellar ataxia and nystagmus, sensorineural hearing loss, optic atrophy, and bulbar dysfunction with neonatal/infantile onset that has material basis in homozygous mutation in the PTPMT1 gene on chromosome 11p11.

Associated genes (1):
- Ptpmt1 (protein tyrosine phosphatase, mitochondrial 1): implicated via orthology, IEA based on PTPMT1 (Hsa)

Identifier: DOID:0070808
Synonyms: NEDAXBA
Parent terms: is a autosomal recessive disease; is a microcephaly; is a epilepsy; is a mitochondrial metabolism disease; is a Facies; is a Neurodevelopmental Disorders; is a Ataxia
